# N-phenylazepane-1-carbothioamide

Organism: Homo sapiens
Source: Probes & Drugs

Targets (5):
- GLA (galactosidase alpha): biochemical pActivity 4.45
- RORC (RAR related orphan receptor C): biochemical pActivity 4.8
- ALDH1A1 (aldehyde dehydrogenase 1 family member A1): biochemical pActivity 4.4
- AMPC: biochemical pActivity 6.45
- FTL (ferritin light chain): biochemical pActivity 4.85
